# negative regulation of microtubule polymerization (GO:0031115)

Organism: Gallus gallus
Source: miEAA, GO Annotations indirect mature

microRNAs (2):
- gga-miR-199-5p
- gga-miR-23b-5p
